co-transcriptional mRNA 3'-end processing, cleavage and polyadenylation pathway
Dictyostelium discoideum, Gene Ontology annotations

Any process involved in transcription termination-coupled 3' processing of RNA polymerase II mRNA transcripts by the 3' end cleavage and addition of a poly(A) tail.

Identifier: GO:0180010
Synonyms: cotranscriptional 3' processing of RNA polymerase II mRNA transcripts
Parent terms: is a mRNA 3'-end processing; is a co-transcriptional RNA 3'-end processing, cleavage and polyadenylation pathway
Aspect: biological process
Evidence codes: IBA biological aspect of ancestor; ISS sequence or structural similarity

Genes annotated directly (3):
- cstf3 (cleavage stimulation factor subunit 3): involved in, IBA
- DDB_G0269370 (NUDIX hydrolase family protein): involved in, ISS
- DDB_G0272871 (hypothetical protein): involved in, IBA
